# R2TP complex

Organism: Danio rerio
Source: Gene Ontology annotations
Aspect: cellular component
Evidence codes: IBA biological aspect of ancestor

A highly conserved protein complex comprised of two ATP-dependent DNA helicases (Rvb1p and Rvb2p in yeast, Pontin52 and Reptin52 in humans), Pih1p in yeast or PIH1D1 in humans, and Tah1 in yeast or RPAP3 in humans. The complex associates with Hsp90 and is thought to have a role in assembly of large protein or protein/nucleic acid complexes. In this role it is involved in multiple processes such as box C/D snoRNP biogenesis, phosphatidylinositol-3 kinase-related protein kinase (PIKK) signaling, RNA polymerase II assembly, and others.

Genes annotated directly: part of, IBA (4):
pih1d1, ruvbl1, pih1d2, ruvbl2

Identifier: GO:0097255
Parent terms: is a protein-containing complex
